positive regulation of astrocyte differentiation
Macaca mulatta, Gene Ontology annotations

Any process that activates or increases the frequency, rate or extent of astrocyte differentiation.

Identifier: GO:0048711
Synonyms: up regulation of astrocyte differentiation; up-regulation of astrocyte differentiation; upregulation of astrocyte differentiation
Parent terms: is a positive regulation of glial cell differentiation; is a regulation of astrocyte differentiation
Regulates: positively regulates astrocyte differentiation
Aspect: biological process
Evidence codes: IEA electronic annotation

Genes annotated directly: involved in, IEA (4):
BIN1, HES1, NOTCH1, SERPINE2
